Organism: Homo sapiens
Source: Harmonizome dataset CCLE Cell Line Gene CNV Profiles
Set type: cell line
Association: gene-cell line associations by copy number variation of gene across cell lines
Measurement: copy number variation by microarray

High copy number (34):
FAM90A10 TMEM236 FAM90A7 SPAG11A DEFB4B DEFB4A PRKN ZNF423 ZNF705B LOC729732 LINC00293 PRR5-ARHGAP8 FAM86B2 HERC2P2 FOXD4L5 TMPRSS2 ZNG1E SERHL2 SHLD2 RBM33 NR3C2 FAM86B1 WHAMMP1 CD320 LOC100506990
TRIM64 FAM90A2P ZNF705D LOC392196 USP17L7 MIR548I3 SFTPA1 USP17L2 FAM66D

Low copy number (93):
DNASE2B, KIAA0513, KRT84, RIPPLY2, TPBG, IBTK, CYB5R4, IRAK1BP1, HMGN3-AS1, HMGN3, ELOVL4, LCA5, TBX18, RWDD2A, PRSS35, PGM3, TENT5A, MRAP2, PHIP, RAI14, FBXO11, MSH6, CD2AP, SNAP91, CEP162,
DOP1A, FEM1A, NT5E, TTK, GJA10, PM20D2, SRSF12, PNRC1, GABRR1, CASP8AP2, LYRM2, MDN1, UBE3D, SNORD50A, SNHG5, SNORD50B, SYNCRIP, ME1, RRAGD, LMCD1-AS1, SNX14, MIR4464, UBE2J1, RNGTT, KCNJ3,
LINC01621, MAP3K7, HTR1E, RARS2, SLC35A1, AKIRIN2, SPACA1, LINC01590, CGA, GJB7, ANKRD6, CNR1, ORC3, SMIM8, BCKDHB, CDC42BPB, SH3BGRL2, FBXL17, CFAP206, ZNF292, C6orf163, ABCA11P, PTPRK, ZNF721, BACH2,
PIGG, TAFA2, ORM2, GABRR2, FAM110B, KRAS, MOXD1, SYNE1, NUTM2A-AS1, SELENOT, LHFPL3, CNTN6, ANKRD36, ADAM6, LINC00869, NRXN3, SLC2A13, AXDND1

Set: RCHACV
